F36P HAEMATOPOIETIC AND LYMPHOID TISSUE
Homo sapiens, Enrichr library Cancer Cell Line Encyclopedia

Set type: genes highly expressed in a cancer cell line relative to other lines
Resource: https://portals.broadinstitute.org/ccle/home

Genes (343):
SEPTIN12, MARCHF3, ABCB10, ACP5, ACSM3, ACTN2, ADGRE3, AFP, AHSP, AIF1, ALAD, ALAS2, ALOX5, AMBRA1, AMHR2, ANGPT2, ANGPTL6, ANK1, ANKRD27, ANKRD34C, ANKRD55, APBA2, APOE, APOL4, ARHGAP27P1,
ASB12, ATG13, ATP6V0A2, AVP, BIN2, C5AR1, CA1, CA4, CALHM6, CARD9, CASS4, CCDC169, CCL23, CD300A, CD33, CD36, CD4, CD69, CD80, CD84, CFAP210, CFP, CHST3, CISH, CITED1,
CKM, CLCA1, CLEC4M, CLIC2, COL23A1, COL2A1, COL6A5, COLEC11, CPA3, CPED1, CPXM1, CPZ, CR1L, CRISP3, CRYM, CSF2RA, CSF2RB, CSF3R, CSMD3, CYP3A43, CYTL1, DEFB124, DEPDC4, DNM2, DPP10,
DRC7, DSTNP2, DTWD2, DYNLT5, ECSIT, ELOF1, EMID1, EMILIN2, ENTHD1, EPB41, EPB42, EPHA3, EPHA5, EPOR, EPS15, ERMAP, ERMN, ESAM, ESPN, ESR2, FAM124B, FAM162B, FAM178B, FAM53B, FAXDC2,
FECH, FPR3, FREM1, FSTL5, FURIN, FYB1, GAB3, GABRB2, GAPT, GATA1, GATAD2A, GBGT1, GCSAML, GDPD1, GFI1B, GGTA1P, GK, GM2A, GP6, GP9, GPR85, GRAP2, GRIK5, GYPA, GYPB,
GYPE, HAPLN4, HBBP1, HBD, HBG2, HBQ1, HDC, HEPACAM2, HEPH, HMBS, HPGDS, HPSE2, ICAM4, ICAM5, IKZF4, IL18R1, IL18RAP, IL23R, IL5RA, ITGA2B, ITM2A, JAK2, KCNH2, KCNQ4, KCNT2,
KEL, KIF5A, KLF1, KLHDC7B, KLRC3, LCA5, LCP2, LEPR, LINC01512, LINGO2, LOC100129858, LOC100130691, LOC100505564, LOC100505702, LOC100506014, LOC100506059, LOC100506405, LOC100506597, LOC100506827, LOC100507111, LOC100507501, LOC100507530, LOC100652843, LOC284561, LOC284804,
LOC285286, LOC286149, LOC286367, LOC339524, LOC388588, LOC400680, LOC644794, LOC731424, LOC731779, LRBA, LRRC25, LRRC7, LRTM1, LST1, LYL1, MAN2A2, MAP2K2, MINAR1, MLC1, MORC3, MORN4, MPIG6B, MRAP2, MTHFR, MYL4,
MYO18B, MYO9B, MZT1, N4BP2L1, NBAS, NFE2, NIPSNAP3B, NLRP12, NSMAF, NT5M, NTRK1, NXF3, ODAD4, OGFOD2, OPA1, OSM, OTOF, P2RX7, P2RY14, PABIR3, PCED1B, PCYT1B, PDIA2, PIEZO2, PIM1,
PISD, PKLR, PLCL1, PLCXD1, PLVAP, PLXNC1, PPARA, PPM1H, PPOX, PRG2, PRG3, PRKCB, PRKCSH, PRPSAP1, PSMA8, PTGER3, PTGS1, PTP4A2, PTPRC, RAD23A, RCL1, REDIC1, RELN, RENBP, RFESD,
RGS18, RHAG, RHBDD1, RHCE, RHD, RHOXF1, RIPOR3, RNASE1, RNF41, ROBO2, RPL13P5, RXFP1, SACK1A, SAMSN1, SCARNA2, SELPLG, SFRP5, SH2D1B, SIGLEC10, SIGLEC11, SIGLEC6, SIRAL2, SIRPG, SLC10A4, SLC11A1,
SLC13A3, SLC18A2, SLC25A42, SLC25A48, SLC30A10, SOCS1, SPI1, SPMIP2, SPTA1, SPTB, SRL, ST6GALNAC1, STAR, STX10, SUCNR1, SVOPL, SWT1, TAL1, TAL2, TBC1D22B, TBC1D24, TBPL1, TENM1, TENT5D, TESPA1,
TET3, TFR2, THEMIS2, TM6SF1, TMCC2, TMEM207, TMEM217, TMEM232, TMEM91, TNFSF13B, TNNI3, TP53INP1, TRDN, TRIM10, TSPAN32, TTC28-AS1, TTC38, TUBAL3, TVP23A, TXN2, TYROBP, UBAC1, UBQLNL, UBXN6, UROD,
UROS, USP20, USP25, USP44, USP51, UTS2, UTY, VSIG4, VSIR, XK, YIPF2, YJU2, YPEL4, ZBTB16, ZDHHC14, ZNF252P-AS1, ZNF276, ZNF609
